mmu-miR-5118
Mus musculus, Enrichr library TargetScan microRNA 2017

Set type: predicted targets of a microRNA
Resource: http://www.targetscan.org/

Genes (1339):
4833439L19Rik, Aak1, Abca1, Abca5, Abcd1, Abcd3, Abhd12, Abhd4, Abi2, Abitram, Abl2, Acadm, Acp3, Acsl5, Acvr1, Acvr1b, Adam10, Adam22, Adamts17, Adamts4, Adamts5, Adamtsl3, Adcy1, Adcy9, Adcyap1r1,
Adgra2, Adtrp, Aebp2, Aff4, Agfg2, Agl, Ago4, Agpat5, Agps, Agtpbp1, Ahcyl2, Ahnak2, Ak3, Aldh1a2, Alpk3, Amer1, Amigo3, Amt, Angel1, Angpt2, Ank2, Ankib1, Ankrd28, Ankrd40, Ankrd50,
Ap1s1, Ap3m1, Apba1, Apbb2, Aph1b, Aplf, Aqp2, Aqp7, Arcn1, Arf6, Arhgef9, Arih2os, Ark2c, Arl10, Arl2bp, Arl8a, Arl8b, Armc8, Arpp19, Arrb1, Arsb, Arsk, Asah1, Asap2, Asb14,
Ascc3, Ascl4, Atf7, Atg2b, Atg7, Atp11b, Atp13a3, Atp6v0a2, Atp6v1g1, Atp8a1, Atp8b2, Atrn, Atrx, Atxn1, Atxn1l, Atxn7l1, Azin1, B3gnt2, Bach1, Bag4, Bag5, Bahd1, Bcdin3d, Bcl11a, Bcl11b,
Bcl2l11, Bcl7a, Bclaf3, Bdnf, Bet1l, Bfar, Bicral, Bloc1s2, Bmp8a, Bmpr2, Bnc2, Bnip3l, Brd3, Btbd3, Bud13, C11ORF52, C14ORF119, C14ORF28, C15ORF41, C15ORF56, C16ORF45, C16ORF87, C19ORF12, C1ORF21, C20ORF85,
C2cd4c, C2ORF68, C2ORF72, C4ORF3, C5ORF51, C6ORF120, C8ORF34, C8ORF44-SGK3, C9ORF163, C9ORF40, C9ORF66, Ca12, Ca13, Cacna1c, Cacna1e, Cadm2, Calm1, Caln1, Camk2b, Camkk2, Capn6, Cpb2, Casp2, Castor2, Casz1,
Catsper1, Cavin2, Cbarp, Cbl, Cbll1, Cbx2, Ccdc170, Ccdc50, Ccdc60, Ccdc68, Ccdc91, Ccdc93, Ccdc97, Ccn1, Ccndbp1, Ccnt2, Ccnyl1, Ccsap, Cd209b, Cd274, Cd3g, Cd44, Cd47, Cd72, Cd74,
Cd84, Cdc25a, Cdc27, Cdc42ep1, Cdc42ep4, Cdc50a, Cdc73, Cdca4, Cdcp1, Cdhr1, Cdip1, Cdipt, Cdk12, Cdk13, Cdk2ap1, Cdk6, Cdon, Cds2, Ceacam1, Celf1, Celf2, Cep170, Cep20, Cep250, Cep350,
Cep57l1, Cep68, Cep78, Cep85, Cfap45, Ch25h, Chd7, Chi3l1, Chm, Chml, Chmp1b, Chmp2b, Chmp3, Chmp5, Chrna2, Chrne, Chst15, Chst9, Ciao1, Cisd2, Ckap4, Cldn16, Cldn5, Cldnd1, Clec4g,
Clock, Cmtm3, Cmtm4, Cmtm6, Cngb3, Cnot6l, Cnppd1, Col13a1, Col25a1, Col4a3, Col5a2, Col6a3, Col8a2, Commd9, Copz2, Corin, Coro1c, Cpeb2, Cpeb3, Cpne8, Cpox, Cpsf6, Cpt1a, Cracr2b, Creb5,
Crhr1, Crip3, Crls1, Crtap, Crtc3, Csn1s1, Csnk2a1, Csrp1, Ctbp2, Ctif, Cttnbp2, Cul2, Cul5, Cutc, Cwc15, Cx3cl1, Cxcl9, CXORF36, CXORF38, Cyp1b1, Cyp4v3, Cyria, D5Ertd579e, Dact3, Dagla,
Dapk2, DAZ1, DAZ2, DAZ3, DAZ4, Dazl, Dcaf7, Dclk1, Dcp2, Dctn1, Dctn5, Ddah1, Dele1, Dennd1b, Dennd4c, Desi2, Dgat1, Dgkd, Dgke, Cit, Dio2, Dip2b, Dkk2, Dlc1, Dlg2,
Dll3, Dnaja3, DNAJC25-GNG10, Dnajc3, Dnm1l, Dnm3, Dnmbp, Dock1, Dock3, Dock7, Dok5, Dok6, Dolpp1, Dpp6, Dpp8, Dpysl3, Dpysl5, Dsc2, Dstn, Dtwd2, Dtx3l, DUSP13, Dvl3, Dzip1, E2f3,
E2f5, Eda, Edem3, Efcab12, Efcab14, Efnb2, Egfl8, Egln3, Egr3, Eif2s1, Eif4a1, Elavl1, Elf3, Ell2, Elmod2, Emb, Emcn, Emp1, Engase, Eno4, Entpd1, Epb41l1, Epb41l4b, Epg5, Ephb4,
Ephx3, Epn2, Eps15, Eps8, Erc2, Ercc4, Espnl, Esrp2, Esrrb, Etv1, Evi5, Exd2, Ext2, F9, Fads1, Fam114a1, Fam120a, Fam124a, FAM133A, Fam135b, Fam13c, Fam149a, Fam149b, Fam216b, Fam43a,
Fam76b, Fan1, Fancd2, Fancf, Far1, Faxc, Fbrs, Fbxo11, Fbxo24, Fbxo28, Fchsd2, Fcsk, Fermt2, Fga, Fgd4, Fgf11, Fkbp7, Fkrp, Fktn, Flvcr2, Fndc1, Foxj3, Foxn3, Foxp4, Fras1,
Frem1, Frmd4b, Fryl, Fshb, Fuca2, Fut9, Rufy3, Fzd3, Fzd4, Fzd5, Gabarapl1, Gabpa, Gabra1, Gabra4, Gabrg2, Gabrp, Ganc, Gas2l1, Gas7, Gatad2b, Gatm, Gca, Gcgr, Gch1, Gcsam,
Gdap1, Gdf6, Gemin5, Gfap, Gfra1, Ggact, Ghsr, Gid4, Gigyf1, Git2, Gja5, Gjc1, Gk, Glb1l3, Glg1, Glis2, Glud1, Gmnc, Gnai2, Gnao1, Gng10, Gng4, Gnrhr, Golga7, Gpat2,
Gpatch8, Gpc6, Gpcpd1, Gpd1, Gpm6b, Gpr107, Gpr12, Gpr146, Gpr155, Gpr173, Gpr37l1, Gpr82, Gpr85, Gpsm2, Grap, Grb2, Gria1, Gria3, Grid1, Grik2, Grik3, Grin2b, Grin3a, Grm6, Gsk3a,
Gtf3c4, Guca1b, Gxylt1, Gypa, Gys1, H1f0, Has3, Haus6, Hcar1, Hcn1, Hdac9, Hdhd2, Heca, Hecw1, Helz2, Hepacam, Hhat, Hic2, Hipk2, Hivep2, Hmg20b, Hmgb1, Hmgn2-ps1, Hnf4a, Hnrnpr,
Hnrnpul1, Hoxa1, Hoxa11, Hoxa4, Hoxa7, Hoxa9, Hoxc11, Hoxc5, Hpgd, Hps3, Hpse2, Hsp90aa1, Hspa12a, Hspb6, Htr3a, Hycc2, Hyls1, Iba57, Id2, Id4, Ifitm5, Ifrd2, Igf1, Igf2bp1, Igf2bp2,
Igf2bp3, Igfbp7, Ikzf2, Ikzf4, Il1rap, Il1rn, Il22ra2, Il2rg, Il5ra, Il6, Il7, Impact, Ino80d, Inpp5k, Ints2, Ints6, Ints6l, Ipp, Iqce, Iqgap3, Irf2bp1, Irs1, ISY1-RAB43, Itch, Itga2,
Itgav, Itpr1, Itpripl2, Iyd, Kalrn, Kat8, Katnal1, Kbtbd8, Kcmf1, Kcna3, Kcna6, Kcnab2, Kcnc2, Elk1, Kcnip3, Kcnj10, Kcnq3, Kcns1, Kctd12, Kdm2b, Kdm2a, Kdm4b, Kdm5c, Kdr, Khnyn,
KIAA0408, KIAA1211, Kif1a, Kif1c, Kif5b, Kif5c, Kifc2, Klf13, Klf4, Klf6, Klhdc1, Klhl15, Klhl42, Klhl9, Klk10, Kmt5b, Kndc1, Kpna4, Kremen1, Krt71, Krtap13-1, KRTAP13-2, Ksr2, Lactb2, Lamp2,
Lamtor1, Lamtor3, Lancl1, Larp1, Lats1, Ldb3, Dld, Ldlr, Lemd3, Lepr, Letmd1, Lgals8, Lgi2, Lin28a, Lin54, Lin9, Lmo4, Lmod3, Lnpk, Lonp2, Lpgat1, Lrat, Lrch4, Lrif1, Lrp11,
Lrp8, Lrrc10, Lrrc14, Lrrc8b, Lrrc8c, Lrrk1, Lrrtm2, Lsamp, Lsm12, Lsm14b, Ltbp1, Ltbp2, Luzp1, Ly6g5c, Lypd6, Lyrm1, Lztfl1, Lzts1, M6pr, Mageh1, Magt1, Mall, Maml2, Manea, Map3k2,
Map3k4, Map4, Map4k4, Mapre2, Mapt, Marchf7, Mark2, Mast4, Mbnl1, Mbnl3, Mbtd1, Mcfd2, Mcl1, Mcts1, Mcur1, Mdga1, Mdga2, Mdm4, Mecp2, Med14, Med17, Medag, Megf11, Mettl16, Mettl8,
Mex3c, Mfap3l, Mfap5, Mical3, Micu3, Mief1, Mims2, Mindy1, Mindy2, Mkln1, Mlf1, Mlf2, Mmaa, Mms22l, Mmut, Mob1a, Mob3b, Mob4, Mocs1, Mon2, Mr1, Mms19, Ms4a1, Ms4a2, Msi1,
Msmo1, Mtcl3, Mthfr, Mtmr4, MTRNR2L1, Mtus1, Mtus2, Mvb12b, Mxd4, Mxi1, Myh10, Myo10, Myo6, Myo7a, Myom3, Myt1l, Naa15, Naa25, Naa30, Naa50, Nanos1, Napepld, NAT16, Nat8l, Nav1,
Nbea, Nbeal1, Ncaph2, Ncmap, Ncoa1, Ncoa2, Ndfip2, Ndrg1, Ndrg2, Ndst1, Ndufs2, Nebl, Nedd1, Nedd9, Nefh, Negr1, Neurl1b, Nexmif, Nf1, Nfam1, Nfatc1, Nfatc4, Nfia, Nfib, Nfya,
Ngfr, Nhlrc2, Nipa1, Nipa2, Nipsnap1, Nkiras1, Nktr, Nlgn2, Nlk, Nmt1, Nolc1, NOTCH2NL, Npat, Nr4a2, Nras, Nrgn, Nsd2, Nsd3, Nsun6, Ntrk2, Nudt12, Nudt16, Nudt4, Nufip2, Nup50,
Nup98, Nxph4, Obsl1, Ogdhl, Ogn, Ogt, Olig2, Onecut2, Opcml, Opn5, Or13a1, Osbpl8, Osbpl9, Oxsr1, Pacsin2, Paip2b, Pak2, Pakap, Pank1, Pappa, Pate3, Patl1, Pax1, Pax3, Pax6,
Pbx1, Pcdh10, Pcdha1, Pcdha10, Pcdha11, Pcdha12, Pcdha2, Pcdha3, Pcdha4, Pcdha5, Pcdha6, Pcdha7, Pcdha8, Pcdha9, Pcdhac1, Pcdhac2, Pcdhb4, Pcdhb6, Pclo, Pcna, Pcp4l1, Pcsk4, Pcsk5, Pcyox1l, Pdcd1lg2,
Pde11a, Pde7a, Pdgfc, Pdlim5, Pdp1, Pdpk1, Pdx1, Pea15a, Peak1, Pex12, Pex13, Pex5l, Pfkfb4, Pgap1, Pgm2l1, Phf20l1, Phf21b, Phldb2, Phtf2, Phyh, Pias3, Picalm, Pik3cg, Pik3r1, Pip4k2b,
Pip4p1, Pip4p2, Pirt, Pja1, Pkia, Pla2g15, Plagl1, Plcb4, Plec, Plekha1, Plekhb2, Plxna4, Plxnc1, Pm20d1, Pmpcb, Pnma3, Pnma5, Pnma8a, Podxl, Pof1b, Pold4, Polr1b, Pom121, POM121C, Pou2f1,
Pou2f2, Ppfia2, Ppip5k2, Ppm1a, Ppm1e, Ppm1f, Ppm1m, Ppm1n, Ppp1r12b, Ppp1r16b, Ppp2r2a, Ppp3r1, Pptc7, Prelp, Mbp, Prkaa2, Prkacb, Prkar1a, Prkca, Prpf38a, Prpf40a, Prr18, Prrg4, Prss54, Psd2,
Psme3ip1, Psme4, Ptgr3, Ptp4a3, Ptprd, Pura, Pwwp2a, Qdpr, Qki, Qser1, Rab10, Rab11fip1, Rab22a, Rab27b, Rab31, Rab3b, Rab43, Rabep1, Rabl3, Rad23b, Rai1, Ralgapa2, Rap2b, Rap2c, Rapgef1,
Rapgef4, Rasa1, Rasgrp1, Rbfox1, Rbm11, Rbm24, Rbm41, Rbm7, Rbm8a, Rbpms, Rcan1, Rcc2, Reep2, Reep3, Relch, Reps2, Rer1, Rerg, Rest, Rexo2, Rflnb, Rfx3, Rgr, Rgs1, Rgs13,
Rgs7bp, Rhobtb3, Rhog, Rhot1, Rimkla, Rimklb, Rims1, Rims4, Rlim, Rnd2, Rnf103, RNF103-CHMP3, Rnf111, Rnf121, Rnf170, Rnf19a, Rnf24, Rnf39, Rnf40, Rnf41, Rnmt, Rph3a, Rpl22, Rpl6, Rps6ka3,
Rps6ka5, Rps6ka6, Rps6kb1, Rrp15, Rsf1, Rsl1d1, Rsu1, Rtl6, Rtl9, Rundc1, Rundc3b, Rxra, S100a16, Samd12, Samd9l, Sash1, Saxo2, Sbds, Scaf11, Scin, Scml4, Scoc, Scrn1, Scube3, Sdc1,
Sdhaf2, Sdr39u1, Sec22a, Sec31b, Sec62, Sec63, Sel1l2, Selenoi, Sema3e, Sema4f, Sema5a, Sema7a, Septin4, Septin8, Serpinb2, Setd7, Setdb2, Sfmbt2, Sfrp1, Sfxn3, Sgk3, Sgms1, Sgpp2, Sgsm2, Sgtb,
Sh2b3, Sh3bgrl2, Sh3bp1, Sh3kbp1, Sh3pxd2a, Shank3, Shc3, Shisa2, Shisa9, Shisal1, Shmt2, Shox2, Siae, Sirt2, Skap2, Slc12a1, Slc13a3, Slc16a1, Slc16a12, Slc16a14, Slc17a7, Slc17a9, Slc1a2, Slc20a2, Slc24a2,
Gda, Slc25a17, Slc25a18, Slc25a19, Slc25a24, Slc25a36, Slc28a1, SLC2A4RG, Slc2a9, Slc30a8, Slc35a2, Slc35e4, Slc38a12, Slc38a2, Slc39a11, Slc41a1, Slc41a3, Slc44a1, Slc45a3, Slc46a1, Slc4a4, Slc5a12, Slc6a15, Slc7a14, Slc8a1,
Slc9a2, Slc9a8, Slco3a1, Sltm, Smad7, Snap29, Snap91, Sntb2, Sntn, Snx1, Snx15, Snx21, Sorbs1, Sorcs1, Sort1, Sos1, Sox8, Sp3, Spag7, Spag9, Spata18, Spcs3, Spin4, Spns2, Sprr3,
Sptbn1, Sptlc2, Srd5a2, Srgap2, Srgap3, Srsf10, Srsf11, Srsf2, Srsf6, Srsf7, Ssrp1, Ssx2ip, St6gal1, St6gal2, St6galnac5, St8sia3, Stag2, Stam, Stat6, Stimate, Stk24, Stk4, Strn3, Stx3, Stxbp5l,
Supt6, Supt7l, Suv39h1, Svip, Sycp2l, Sycp3, Syngr1, Synm, Synpo2, Syt11, Syvn1, Tacr1, Taf5l, Tafa1, Tafa2, Tanc2, Taok1, Tarbp1, Tbc1d4, Tbl1xr1, Tc2n, Tceanc, Tead1, Tektl1, Tent5c,
Terf1, Tesk2, Tesmin, Tet3, Tex22, Tex261, Tfcp2, Tfe3, Tfpi2, Tfr2, Tgfbr1, Tgfbr2, Tgfbr3, Thap2, Thbs3, Themis, Thpo, Thsd7a, Thumpd2, Thumpd3, Tia1, Tial1, Tiam1, Tkfc, Tll1,
TLX1NB, Tm9sf3, Tmc7, Tmcc1, Tmcc3, Tmed7, Tmem108, Tmem125, Tmem154, Tmem170b, Tmem181a, Tmem182, Tmem184a, Tmem200a, Tmem216, Tmem242, Tmem245, Tmem25, Tmem254, Tmem263, Tmem38b, Tmem47, Tmem50a, Tmem63c, Tmem87b,
Tmprss15, TMSB15B, Tnfrsf19, Tnfsf15, Tnik, Tnks, Tnni1, Tnrc6a, Tollip, Tor1aip2, Tpcn1, Tpk1, Traf3, Trappc3, Trdmt1, Trim2, Trim33, Trim55, Trim58, Trim62, Trim66, Trim68, Trmt9b, Trp53inp2, Tsc1,
Tshz2, Tslp, Tspan12, Tspan2, Tspyl5, Ttbk1, Ttbk2, Ttc14, Ttc28, Ttyh2, Ttyh3, Txk, U2surp, Ube2d2a, Ube2d4, Ube2h, Ube2j1, Ube2k, Ube2l6, Ube2n, Ube3c, Ubtd2, Ubxn1, Uhmk1, Unc13c,
Unc80, Unc93b1, Uqcrb, Usf3, Usp12, Usp24, Usp31, Usp37, Usp38, Usp4, Usp48, Usp54, Vangl1, Vapb, Vash1, Vcam1, Vkorc1, Vps28, Vps4b, Vsir, Wars1, Wasf2, Wasl, Wbp2, Wdfy1,
Wdfy3, Wdhd1, Wdr26, Wdr33, Wdr36, Wipf1, Wnk3, Wscd1, Xiap, Xirp2, Xpnpep3, Yaf2, Yes1, Yod1, Zbtb1, Zbtb38, Zbtb4, Zbtb41, Zbtb47, Zbtb9, Zc3h4, Zcchc3, Zdbf2, Zdhhc20, Zdhhc21,
Zdhhc3, Zdhhc5, Zeb2, Zfhx4, Zfp217, Zfp3, Zfp346, Zfp365, Zfp37, Zfp382, Zfp445, Zfp512, Zfp513, Zfp516, Zfp521, Zfp526, Zfp609, Zfp652, Zfp654, Zfyve19, Zhx2, Zhx3, Zic3, Zic5, Zmat1,
Zmynd11, ZNF135, ZNF189, ZNF292, ZNF35, ZNF420, ZNF446, ZNF781, Znfx1, Znrf1, Zpld1, Zranb1, Zyg11b, Zzz3
